# Blepharophimosis

Organism: Homo sapiens
Source: DisGeNET, all sources
Class: Congenital Abnormality

Score 0.1 to 0.3 (96):
- FOXL2 (forkhead box L2)
- KAT6B (lysine acetyltransferase 6B)
- ATR (ATR checkpoint kinase)
- BRPF1 (bromodomain and PHD finger containing 1)
- ANK1 (ankyrin 1)
- ATP6V1A (ATPase H+ transporting V1 subunit A)
- BCR (BCR activator of RhoGEF and GTPase)
- BRCA1 (BRCA1 DNA repair associated)
- CHN1 (chimerin 1)
- CRKL (CRK like proto-oncogene, adaptor protein)
- DNMT3A (DNA methyltransferase 3 alpha)
- ELN (elastin)
- ERCC1 (ERCC excision repair 1, endonuclease non-catalytic subunit)
- ERCC6 (ERCC excision repair 6, chromatin remodeling factor)
- ERF (ETS2 repressor factor)
- FOXG1 (forkhead box G1)
- GJA1 (gap junction protein alpha 1)
- GTF2I (general transcription factor IIi)
- HSPG2 (heparan sulfate proteoglycan 2)
- KCNJ2 (potassium inwardly rectifying channel subfamily J member 2)
- KRAS (KRas proto-oncogene, GTPase)
- LIG4 (DNA ligase 4)
- LIMK1 (LIM domain kinase 1)
- LMNA (lamin A/C)
- SMAD4 (SMAD family member 4)
- MECP2 (methyl-CpG binding protein 2)
- KMT2A (lysine methyltransferase 2A)
- MUSK (muscle associated receptor tyrosine kinase)
- MYCN (MYCN proto-oncogene, bHLH transcription factor)
- MYH3 (myosin heavy chain 3)
- NFIB (nuclear factor I B)
- ORC1 (origin recognition complex subunit 1)
- PAX3 (paired box 3)
- MAPK1 (mitogen-activated protein kinase 1)
- MASP1 (MBL associated serine protease 1)
- PYCR1 (pyrroline-5-carboxylate reductase 1)
- RFC2 (replication factor C subunit 2)
- SALL1 (spalt like transcription factor 1)
- SMARCA2 (SWI/SNF related BAF chromatin remodeling complex subunit ATPase 2)
- SMO (smoothened, frizzled class receptor)
- SOX9 (SRY-box transcription factor 9)
- TBX1 (T-box transcription factor 1)
- TBX15 (T-box transcription factor 15)
- CLIP2 (CAP-Gly domain containing linker protein 2)
- MOGS (mannosyl-oligosaccharide glucosidase)
- DGCR6 (DiGeorge syndrome critical region gene 6)
- ESS2 (ess-2 spliceosome associated protein)
- CUL4B (cullin 4B)
- TP63 (tumor protein p63)
- DCHS1 (dachsous cadherin-related 1)
- BAZ1B (bromodomain adjacent to zinc finger domain 1B)
- RECQL4 (RecQ like helicase 4)
- GTF2IRD1 (GTF2I repeat domain containing 1)
- MAFB (MAF bZIP transcription factor B)
- MED12 (mediator complex subunit 12)
- DGCR2 (DiGeorge syndrome critical region gene 2)
- ABCC9 (ATP binding cassette subfamily C member 9)
- HUWE1 (HECT, UBA and WWE domain containing E3 ubiquitin protein ligase 1)
- GPC6 (glypican 6)
- ZMPSTE24 (zinc metallopeptidase STE24)
- COLEC10 (collectin subfamily member 10)
- SEPTIN9 (septin 9)
- TXNL4A (thioredoxin like 4A)
- TLK2 (tousled like kinase 2)
- RAB18 (RAB18, member RAS oncogene family)
- TBL2 (transducin beta like 2)
- GPKOW (G-patch domain and KOW motifs)
- RBMX (RNA binding motif protein X-linked)
- MLXIPL (MLX interacting protein like)
- DACT1 (dishevelled binding antagonist of beta catenin 1)
- DGCR8 (DGCR8 microprocessor complex subunit)
- BCOR (BCL6 corepressor)
- NSUN2 (NOP2/Sun RNA methyltransferase 2)
- SETD5 (SET domain containing 5)
- HHAT (hedgehog acyltransferase)
- MCTP2 (multiple C2 and transmembrane domain containing 2)
- GATAD2B (GATA zinc finger domain containing 2B)
- ARID1B (AT-rich interaction domain 1B)
- WDR35 (WD repeat domain 35)
- PIEZO2 (piezo type mechanosensitive ion channel component 2)
- SMOC1 (SPARC related modular calcium binding 1)
- STRA6 (signaling receptor and transporter of retinol STRA6)
- COLEC11 (collectin subfamily member 11)
- THOC6 (THO complex subunit 6)
- FAT4 (FAT atypical cadherin 4)
- SLC2A10 (solute carrier family 2 member 10)
- MED25 (mediator complex subunit 25)
- PHF6 (PHD finger protein 6)
- COL25A1 (collagen type XXV alpha 1 chain)
- UBE3B (ubiquitin protein ligase E3B)
- SCARF2 (scavenger receptor class F member 2)
- ARID2 (AT-rich interaction domain 2)
- TUBB (tubulin beta class I)
- STAC3 (SH3 and cysteine rich domain 3)
- KANSL1 (KAT8 regulatory NSL complex subunit 1)
- SLC6A17 (solute carrier family 6 member 17)

Score below 0.1, mostly text-mined (10):
HNF1B UROD ALB OXA1L PIK3CB TRA SOX14 ADNP FOXP1 ZIC4

UMLS: C0005744
